Organism: Rattus norvegicus
Source: Gene Ontology annotations
Aspect: biological process
Evidence codes: ISO sequence orthology; ISS sequence or structural similarity

Genes annotated directly (1):
- Tgm2 (transglutaminase 2): involved in, ISS; ISO

Further genes annotated to more specific terms (10):
- Cfb (complement factor B)
- Ccl2 (C-C motif chemokine ligand 2)
- C4a (complement C4A (Rodgers blood group))
- C3 (complement C3)
- Cd300lf (Cd300 molecule-like family member F)
- Trem2 (triggering receptor expressed on myeloid cells 2)
- C4b (complement C4B)
- Hmgb1 (high mobility group box 1)
- Abca7 (ATP binding cassette subfamily A member 7)
- C2 (complement C2)

GO term: regulation of apoptotic cell clearance
Any process that modulates the frequency, rate or extent of apoptotic cell clearance.
Identifier: GO:2000425
Synonyms: regulation of apoptotic cell removal; regulation of efferocytosis; regulation of programmed cell clearance
Parent terms: is a regulation of phagocytosis
Regulates: regulates apoptotic cell clearance
Child terms with annotated genes: negative regulation of apoptotic cell clearance (2); positive regulation of apoptotic cell clearance (9)
